GO term: macroautophagy
Species: Gallus gallus
Database: Gene Ontology annotations
Description: The autophagic process that proceeds via the formation of an autophagosome.
Identifier: GO:0016236
Parent terms: is a autophagy
Child terms with annotated genes: mitophagy (35); pexophagy (10); ribophagy (1); aggrephagy (7); nucleophagy (15); reticulophagy (20); glycophagy (8); lipophagy (3); autophagosome-lysosome fusion (14); autophagosome-endosome fusion (1); autophagosome maturation (32); xenophagy (1); autophagosome organization (55)
Aspect: biological process
Evidence codes: IBA biological aspect of ancestor; IEA electronic annotation; ISS sequence or structural similarity

Genes annotated directly (2):
- NBR1 (NBR1, autophagy cargo receptor): involved in, IBA; IEA
- YOD1 (YOD1 deubiquitinase): involved in, IEA; ISS

Genes annotated directly: involved in, IEA (17):
ATG14 ATG7 BECN1 HDAC10 MAP1LC3C PIK3R4 SNF8 SQSTM1 TBC1D5 TECPR1 TMEM74 UBQLN1 UBXN6 ULK1 VPS37B VPS37C ZFYVE1

Genes annotated directly: involved in, IBA (9):
- VPS41 (VPS41 subunit of HOPS complex)
- VPS13C (vacuolar protein sorting 13 homolog C)
- UVRAG (UV radiation resistance associated)
- VTI1A (vesicle transport through interaction with t-SNAREs 1A)
- VTI1B (vesicle transport through interaction with t-SNAREs 1B)
- RAB3GAP2 (RAB3 GTPase activating non-catalytic protein subunit 2)
- VPS13A (vacuolar protein sorting 13 homolog A)
- VPS13D (vacuolar protein sorting 13 homolog D)
- EI24 (EI24, autophagy associated transmembrane protein)

Further genes annotated to more specific terms (113):
ATG2A, PINK1, RAB39A, VCP, VPS16, ATM, UFM1, UBA5, ATG4B, DDRGK1, ATG3, MFSD8, TCIRG1, RUFY4, CLEC16A, ATP6V0A1, PEX5, LRBA, RB1CC1, CALM1, YKT6, ATG10, MAP1LC3B, CHMP2A, TMEM41B,
RAB33B, PARK2, CHMP3, UBAC2, ATG9A, ATG101, RETREG2, DNAJC16, AP4M1, LGALS8, CHMP1B, ULK2, BCAS3, RETREG1, TRIM32, OGT, TP53INP1, ATG5, MFN2, RETREG3, BNIP3, GABARAPL2, RAB7A, WDFY3, SNAP29,
CHMP5, TMEM173, CHMP2B, ATG16L2, WDR45B, STBD1, ARFIP2, STX17, PIK3C3, TEX264, UFL1, VPS33A, UFC1, ARHGAP26, RAB43, LAMP2, PDZD8, OPTN, RAB23, ATG13, TOM1, AUP1, ACBD5, CHMP4C, C9orf72,
RAB19, EIF2S1, VPS18, DFNB59, SNX14, TRAF6, GABARAPL1, LOC107055991, ULK3, SPG20, RUBCNL, NIPSNAP2, TP53INP2, ATG4C, NIPSNAP1, SPATA5L1, AMBRA1, SNX7, GAA, PIP4K2A, WIPI2, RAB2A, ATP6V0A4, RIMOC1, PACS2,
EPG5, PHB2, ELAPOR1, ATP6V0A2, ATP13A2, CHMP7, NIPSNAP3A, ATG12, ATG4A, FUNDC1, VMP1, ATP2A2, WDR81
